microRNA: rno-miR-383-3p
Species: Rattus norvegicus
Database: miRDB v6.0
Method: targets predicted by MirTarget, scored from 50 to 100; a score above 80 is most likely real

Predicted targets, score 80 to 90 (86):
Cemip2, Sesn1, Zfp672, C2cd2l, Shroom2, Amotl2, Ndrg4, Ppm1l, Hmgn1, Usp24, Guf1, Fbxo33, Hat1, Cdc50a, Pex26, Cldn9, Mettl23, Homer1, Tmem178b, Dipk1a, Zc3h18, Eeig2, Adcyap1r1, Arl6ip1, Atg2a,
Pcdhga12, Klhdc3, Gab1, Dzip1l, Rsph14, Spdl1, Dnmt3a, Necap1, Dpyd, Phf20, Myh9, Brd2, Dnajc5b, Suv39h2, Vgf, Cdh1, Tmem170b, Dnajc6, Shq1, Pkia, Tpp1, Eif2s3, Marchf6, Zfp346, Edrf1,
Cald1, Rab3ip, Mtss1, Slitrk6, Itga7, Fam43a, Slc6a17, Arl4c, Wbp1l, Cnr1, Creb5, Zfp512b, Rbfox1, Rabl3, Cobl, Derl1, Phyhip, Mip, Mark1, Jpt2, 9330159F19Rikl, 6430548M08Rikl, Prdm1, Thumpd1, Mfng,
Ifi30, Tmem67, C20h6orf136, Zfp385b, Ttyh3, Atg10, Rhobtb3, Eif2s3y, Heatr1, Kcnj5, Ammecr1l

Predicted targets, score 90 to 100 (41):
Adat1 Arih1 Bdnf Chrna5 Copz1 Csnk1d Cxcl14 Czib Dhtkd1 Ercc8 Flrt3 Gan Gcnt1 Hoga1 Htr2c Kmt5b Limk2 Maip1 Map1b Mast3 Mier3 Mims1 Myt1 Nedd1 Nlk
Park7 Prl2a1 Rdh13 Relch Runx1 Sike1 Sv2c Tbc1d10b Tbc1d9b Tcf7l2 Tnrc6b Trim65 Vsx2 Zbtb10 Zdhhc8 Zfp36
